# glul

Organism: Homo sapiens
Source: Harmonizome dataset GeneRIF Biological Term Annotations
Set type: biological term
Association: gene-biological term associations from literature-supported statements describing functions of genes
Measurement: association by literature curation

glutamate-ammonia ligase. The protein encoded by this gene belongs to the glutamine synthetase family. It catalyzes the synthesis of glutamine from glutamate and ammonia in an ATP-dependent reaction. This protein plays a role in ammonia and glutamate detoxification, acid-base homeostasis, cell signaling, and cell proliferation. Glutamine is an abundant amino acid, and is important to the biosynthesis of several amino acids, pyrimidines, and purines. Mutations in this gene are associated with congenital glutamine deficiency, and overexpression of this gene was observed in some primary liver cancer samples. There are six pseudogenes of this gene found on chromosomes 2, 5, 9, 11, and 12. Alternative splicing results in multiple transcript variants. [provided by RefSeq, Dec 2014] (NCBI Entrez Gene Database, 2752)

Genes (3):
- MYC (MYC proto-oncogene, bHLH transcription factor)
- GAD2 (glutamate decarboxylase 2)
- GLUL (glutamate-ammonia ligase)
